# midbrain

Organism: Mus musculus (genes given as human orthologs)
Source: Harmonizome dataset Allen Brain Atlas Adult Mouse Brain Tissue Gene Expression Profiles
Set type: tissue
Association: gene-tissue associations by differential expression of gene across tissues
Measurement: gene expression by in situ hybridization

The middle of the three primary divisions of the developing vertebrate brain or the corresponding part of the adult brain. (BRENDA Tissue and Enzyme Source Ontology, BTO_0000138)

High expression (23):
IFNA4, SAMD11, OPLAH, UBQLN2, ACTBL2, MPL, SLC12A5, EXD1, PRKAG3, SOX14, WDR73, ELP4, FAM3B, SEMA3F, ANGPT4, PIGC, FAAP24, APOH, CYSLTR2, MRGPRX4, ZNF467, POFUT1, BNC2

Low expression (150):
PRR15L, DNAJC16, SRPX, GOLGA4, SYCE1, EGF, TNFRSF8, TFPI2, MNX1, PGLYRP3, LAPTM5, VPS13C, RCCD1, NAPEPLD, OR2T8, TFF3, COQ8B, CYTIP, TSR3, PLIN1, CCND2, RNF224, KISS1, GNPNAT1, WDR41,
PRC1, IL1A, LAD1, ACVR1C, EXOSC6, NR5A1, TP53INP1, AURKB, SLC22A14, TSHR, GRIN3B, MIA2, SPACA1, TAS1R2, NUF2, TECTA, ZHX3, CDCA7, SRMS, ZBTB14, ISG20L2, SNX8, GLB1L2, RPL7L1, ELF2,
ENTPD8, EFNA4, DNAH10, MGAT4A, LRRIQ4, IL17F, SLC12A1, PIBF1, DSC2, FFAR2, SLC13A1, GNA14, CFAP206, AQP1, ISLR2, SLC22A24, HARS1, ACTN4, BPIFA2, ADAMTS15, NFE2L2, PPP1R3A, DMRTA1, DCAF10, ADGRF1,
KLHL25, GASK1A, LIPT1, BMP1, ELOVL7, ZNF394, MEP1A, KLHL15, GLS, DNASE1, NADSYN1, MYRF, ASPM, CLDN8, SMG5, SLC2A10, CLDN14, GCC2, APH1A, WEE2, APOL6, FMO2, GSDMA, OXT, ZNF488,
GRM2, PEX11G, P2RX3, BACE2, RNF138, ADAMTS1, OOEP, CASP6, YAP1, ZC3H8, ZXDC, ZNF672, STRC, FRZB, BAIAP2L2, CLOCK, PCDHB14, PARP9, NUP43, PHF6, ZBTB48, MACIR, LY96, SMC1B, ALKBH1,
CWC25, TMEM39B, SMIM20, VPS54, HOXB8, LARP1, ARF3, ZAN, DYTN, MYO5B, JMJD8, SLC39A2, MCTP1, PLBD1, DCAF5, CASS4, FOXA3, ACADSB, GNRH1, ZNF595, SLC10A7, IFT70A, FBXO6, TSSK3, NKAIN2
